dorsal closure, spreading of leading edge cells
Drosophila melanogaster, Gene Ontology annotations

Dorsally-directed movement of a cell at the leading edge of the epithelium over the amnioserosa.

Identifier: GO:0007395
Parent terms: is a cell migration; part of dorsal closure
Aspect: biological process
Evidence codes: IEP expression pattern; IMP mutant phenotype

Genes annotated directly (9):
- Ras85D (Ras oncogene at 85D): involved in, IMP PMID:28628612
- zip (zipper): involved in, IMP PMID:12176336
- Rho1 (Rho1): involved in, IMP PMID:12176336
- hep (hemipterous): involved in, IMP PMID:8521475
- Pak (p21-activated kinase): involved in, IEP PMID:8628256
- Rac1 (Rac1): involved in, IMP PMID:8628256
- bsk (basket): involved in, IMP PMID:28628612
- Src42A (Src oncogene at 42A): involved in, IMP PMID:15857910
- Egfr (Epidermal growth factor receptor): involved in, IMP PMID:28628612
